Gene list: GOBP_RESPONSE_TO_ATP
Species: Homo sapiens
Database: MSigDB 2026.2.Hs, GO biological process
Description: response to ATP
Exact source: GO:0033198

Members (30):
P2RX2, TRPV1, TRPC3, P2RX4, TOP2B, ENPP1, P2RX7, ABCC9, P2RY1, ASPH, HSP90B1, P2RX6, PDXP, P2RX1, P2RX3, SSH1, KCNJ11, P2RY2, SOD1, P2RY11, P2RX5, FBN1, TRPM4, NT5E, CIB2,
RYR3, P2RY12, TAF1, PKLR, P2RY4
